Organism: Homo sapiens
Source: Harmonizome dataset HPO Gene-Disease Associations
Set type: phenotype
Association: gene-phenotype associations by mapping disease genes to disease phenotypes
Measurement: association by data aggregation

Genes (15):
PTCH2, FGFR3, SALL4, GDF5, FGF10, PTCH1, SETBP1, ACVR1, HOXA13, SUFU, PCNT, CANT1, FGFR2, NOG, IHH

Gene list: aplasia/hypoplasia of the phalanges of the thumb
Link: http://compbio.charite.de/hpoweb/showterm?id=HP:0009658
